# familial hyperreninemic hypoaldosteronism type 2

Organism: Homo sapiens
Source: GenCC gene-disease validity submissions

Genes (1):
- CYP11B2 (cytochrome P450 family 11 subfamily B member 2): definitive (autosomal recessive, ClinGen) PMID:12788848 PMID:20200334

Identifier: MONDO:0011754
